GO term: deadenylation-independent decapping of nuclear-transcribed mRNA
Species: Candidozyma auris
Database: Gene Ontology annotations
Description: Cleavage of the 5'-cap of a nuclear-transcribed mRNA that is independent of poly(A) tail shortening.
Identifier: GO:0031087
Synonyms: deadenylylation-independent decapping
Parent terms: is a mRNA methylguanosine-cap decapping; part of nuclear-transcribed mRNA catabolic process, deadenylation-independent decay
Aspect: biological process
Evidence codes: IEA electronic annotation

Genes annotated directly (1):
- B9J08_002735: acts upstream of or within, IEA
